# ATOH8 (atonal bHLH transcription factor 8)

Organism: Homo sapiens
Source: ChEA3 tissue library, innate immunity
Content: genes co-expressed with the factor in samples of this tissue

Co-expressed genes (300):
ZNF436, HS6ST1, GBX2, FAM167A, GABRQ, RBP1, CYP26A1, NR2F1, SLC16A9, LAPTM4B, ARNT2, GLI2, MMP17, RHOBTB3, PIPOX, MINAR1, SOX21, ESPN, CDH4, PTPRU, NELL2, MCC, SFRP4, STK32B, DKK3,
GDF10, PLXNA2, NDNF, PBX1, IL17RD, CHN1, SYT10, LRRC10B, SFRP1, GFRA1, LZTS1, EN2, RARB, SRGAP3, MDK, ARHGAP29, SHROOM3, SORBS2, PSRC1, TAFA5, TRPC4, INHBB, NSG1, PIEZO2, LYPD1,
PRIMA1, SLC1A2, TMEM132B, FMN2, TSPAN11, SMO, ST6GALNAC3, GPC6, FAM181A, NUAK1, KIAA1958, SEMA3A, CACNG4, FBLN5, ITGB4, ADGRL2, AXIN2, RFLNA, FGF1, PARD3, LYPD6, ACSS3, GYG2, GPRC5B, EXTL3,
SLC22A23, DAB2IP, PODXL, NDFIP1, WSCD1, SMARCA1, GPR37, MDFI, MCHR1, FLNC, PREX2, TUSC3, LRP1B, ZNF423, NASP, NRCAM, SALL2, DOK5, DCLK2, KCNK2, HEPH, AIF1L, ARK2C, PCDH8, TJP1,
KIRREL1, LCA5, ELFN1, IRS1, ABCA8, WWTR1, ALPK2, JAM3, SLC8A3, ANTXR1, SEMA6D, BOC, AKAP12, NKAIN4, HSPA12A, PLS3, SPATA6, EFNB1, COL18A1, CADM2, HNRNPA3P6, KIFAP3, MOXD1, TENM4, FRAS1,
TSPAN9, FBXL7, DAB1, ZIC4, LRRC55, AC011043.1, PLAT, CDH13, NTRK3, GLI3, DCLK1, LAMB2, B4GALNT4, JAM2, NFIX, BCHE, COL13A1, ANK2, NELL1, ZEB1, WLS, DENND2A, TENM3, NLGN4X, MYH10,
CELSR2, PPP1CB, TSPYL4, CSPG5, YAP1, COL4A5, TEAD2, BCL9, TSPAN18, ANO1, SLIT2, DCHS1, PAX3, WASF3, SPRY1, COL4A6, OPCML, HEG1, CBX1, EGFR, SPARC, SGCE, CDC42BPA, PROM1, LRRC4B,
NYNRIN, MN1, GPRASP2, SORCS2, LIMCH1, CAP2, AMOTL1, COL1A2, CTXN1, PCDH7, YES1, DNALI1, COL5A1, TTC9, NINL, PCSK1N, C2orf80, CDK2AP1, DPYSL5, ADGRB2, LRP6, PNMA8A, TMEM200C, LRATD1, CDH6,
GRIK5, KCTD3, UNC5C, LRRN3, NCAM2, MPDZ, DACT2, MRFAP1, ADCY6, CRIP2, CETN2, NLGN2, VAT1L, IL17D, NAP1L3, DTX3, ZNF532, TUBB2A, CHRDL1, CADM4, SV2A, ARHGEF25, ARHGAP39, DZIP1, MLC1,
CDH20, MAGED1, CHST10, MAGI1, CYP26B1, BEX3, UNC119B, P3H4, ZNF853, YWHAE, CPE, DBN1, TSPAN6, SMOC2, NPAS3, CNR1, UACA, SH3BGRL2, ECE1, HNRNPA2B1, DDR1, NES, FAT1, TP53INP1, SEMA5B,
EFNB2, CRMP1, PLEKHG5, WNK2, COL11A1, PRRC2B, GPR161, CPLX2, CBY1, FRRS1L, NLGN3, KLHL4, SEPTIN2, PLPPR1, MRC2, CORO2B, DIRAS2, PXDNL, SCN8A, AADAT, JPH4, MIR1915HG, PAM, HNRNPDL, MSI2,
CCDC102B, CACNG7, NAP1L1, SDC3, MATR3, PRSS12, ADCYAP1R1, MAGED2, FAM171A1, CACNA1C, MAGED4B, FAM184A, B3GAT1, NEK11, ISLR2, TCAF1, APC2, COL5A2, NGRN, PCDHB2, CC2D2A, CHD3, CLIP3, OSMR, PTPN13
